# L-ascorbic acid binding

Organism: Saccharomyces cerevisiae S288C
Source: Gene Ontology annotations
Aspect: molecular function
Evidence codes: IEA electronic annotation

Binding to L-ascorbic acid, (2R)-2-[(1S)-1,2-dihydroxyethyl]-4-hydroxy-5-oxo-2,5-dihydrofuran-3-olate; L-ascorbic acid is vitamin C and has co-factor and anti-oxidant activities in many species.

Genes annotated directly (1):
- TPA1 (oxidative DNA demethylase): enables, IEA

Identifier: GO:0031418
Synonyms: L-ascorbate binding; vitamin C binding
Parent terms: is a vitamin binding; is a carboxylic acid binding; is a monosaccharide binding; is a heterocyclic compound binding
